Gene list: membrane (part 3 of 3)
Species: Homo sapiens
Database: Harmonizome dataset GO Cellular Component Annotations 2015
Description: Double layer of lipid molecules that encloses all cells, and, in eukaryotes, many organelles; may be a single or double lipid bilayer; also includes associated proteins. (Gene Ontology, GO_0016020)
Link: http://amigo.geneontology.org/amigo/term/GO:0016020
Set type: cellular component

Genes, continued:
WDFY3, JTB, SLC26A6, RIT1, CD48, BBS1, OAS2, FNIP2, MARK2, SHANK2, MCM3, OR10A7, AWAT1, ADRB1, B3GAT3, CR2, CD93, ADAM28, FXR2, S1PR5, AP5M1, MR1, CLSTN2, ULBP1, PIGM,
WDR45B, ATP7B, KIAA0319, UQCRH, SLC9A2, GOLGA8A, ARFIP1, OR2T5, PCDH1, SLC44A2, PRKCZ, LMNB1, PI4K2A, UCP1, SNX25, MARCHF3, TAS2R46, MAS1, ACHE, AKAP6, ACKR5, IL1R2, PLA2R1, CRIPTO, SLC25A42,
ADCY2, NECAB3, ABCC3, IDH2, EFNA5, RIN1, RETSAT, MGAT3, NCOR2, SRGAP2, TUB, PODXL, NCF4, APH1B, PLPP5, SSR1, CSNK1D, HPSE2, KIR3DS1, TAS2R3, RGS12, ATP11A, SLC34A1, CARMIL2, IGF2R,
ARL1, WNT7B, IL5RA, RAB7B, TAS2R19, KLKB1, GPR33, OR10V1, SIRPG, ERO1A, MAGED1, POPDC1, FAHD1, CDIPT, ACVR2B, OR14C36, CDH16, PLEKHG5, RARS1, CHST11, SLC24A5, FLNB, TBC1D8, SIRPB1, SYNGR4,
PSMF1, TNKS, FANCI, SLMAP, SEC16B, ACE, TMEM63A, VAPA, TIMM50, FLVCR2, ZC3HC1, MYO7A, SLC5A10, ZDHHC3, EZR, NDUFV3, MRPL49, FRMPD2, SETDB1, EPHA10, RHEX, SHISA2, SPRR2F, DCSTAMP, AJAP1,
MRPL39, GJB1, IPO9, HLA-G, MALL, HSD3B7, HSD17B7, HK1, SPRED1, TECTB, LAMA2, TP53I13, ZFYVE27, TNFRSF8, SLC35B1, CLDN14, C5AR1, WWP2, GALNT10, TACR1, OSBPL11, BSPRY, SLC35B2, LOXL2, ADGRF2P,
ATP8A1, MRC1, SLC35D2, CHRND, PTGFR, ATP6V1C2, P2RY10, CSF2RB, HUWE1, FGFR2, CALD1, UNC13B, SIGLEC15, VMA22, TNK2, COPA, PCDHGA10, DCC, COPB1, MCL1, CAPS, ARFGEF2, BAIAP2L1, REM2, MGST3,
SLC6A13, TRPA1, HERPUD1, OR2AP1, TMTC2, ITPRIP, PDGFC, ST6GAL1, LIMS2, MMGT1, AGO2, SCAMP1, VIPR2, LSP1, SYNGR1, RMDN3, OR6F1, ARCN1, GP2, PHF8, ZNF185, DNAJC2, GAL3ST4, CHPT1, STXBP5L,
PSD, HNRNPK, ABCA8, KCNJ5, LDLRAD3, ENDOD1, HACE1, RAB21, SLC5A6, GALNT16, PNPT1, CASP2, NCAPG, SLC39A3, REN, RNF43, CEACAM5, USP32, LARGE2, OR1Q1, SIPA1, OR10S1, SH3GL3, AP3M1, CABP1,
ARHGAP21, CYP24A1, OTOA, RRAS2, CTNND1, ENPP1, CYP51A1, MT-ATP6, CACNA1G, C3, NIPA1, CST6, TTYH1, ATF2, CYP26B1, AGPS, OR4C11, CHST6, STX18, LGR5, MARCKSL1, TFPT, DNAJC5B, PTP4A3, ITGA7,
UBC, GRIK1, SLC17A6, NDUFB2, CTSZ, QRFPR, SLC28A2, ABCB9, EPHA3, RAB20, FFAR2, GPC4, AGO4, EXOC8, CD38, CTNNA1, ADGRG4, ACVR1C, NRG2, DBH, IRS1, SLC13A3, FURIN, ATP6V1G3, RGS13,
AURKAIP1, GRIN1, KCNK10, SLC11A1, TAPBPL, CHDH, BSG, NBR1, GLTP, MAN1C1, SLC6A11, PRAF2, CHMP1B, CHMP4B, BEGAIN, SEC24A, SOS1, CPNE6, CUTA, SLC43A1, KCNH5, ANK1, RP2, TMEM47, MAP2K1,
DNAJA4, RGS21, SMO, SASH1, RTP1, OR51F2, HNRNPL, GALNT18, ATP6V1C1, SLC4A5, SERP2, SLC23A2, VNN3P, B3GNT8, SLCO1B7, COL6A2, SLC36A4, HEXA, RHOV, KCNAB2, TRIM72, MRPL27, CASP3, TAAR1, SLC20A1,
CYP2A13, NDUFA9, PCDH18, DSG3, SLC41A1, OR2T8, DPYSL2, RDH14, TMEM86B, OR7A10, CD36, CLDN4, RANBP2, TMEM150A, OPRK1, SLC29A3, RELL2, NCS1, ST3GAL6, CAV2, FOLR2, MYORG, BCL2L10, CEP170, SLC51A,
PPP4C, DDRGK1, EPB42, KDELR1, CISD1, NRG4, ADA, SYNPR, EIF4A1, GPC2, LARP1, OR4L1, SLC22A11, AGMO, SAMHD1, PSENEN, RHBDF2, AP1S1, PGAP2, SYPL1, OR10H4, BEST1, HELZ2, IL22RA1, ECI1,
COQ10B, RTKN2, APBB1IP, TRIM13, OR5B21, RHOD, CEP41, CARD11, PGAM5, RC3H2, SEMA3F, TSC1, SSTR1, DDX3Y, UNC80, GPHN, OR2T11, GPR150, RPL10A, NRG1, SLC9B2, GPRC5A, PKDCC, PKP4, DYNLT2,
OR14J1, P4HB, SPCS3, COX20, EPCAM, GLRA2, NEDD4, APH1A, AGPAT4, ELOVL3, DPP4, NDUFAF6, ATP10B, CSMD3, TUBGCP4, PLXNA4, ERC1, SLC39A12, ANO10, KCNC3, CHRNB4, NDUFB1, BICD1, PLA2G3, C9,
EFNA2, XCR1, YWHAZ, SLC16A8, GABRA4, CRTAM, HACL2, HPGD, VPS4A, IBSP, SLC4A1AP, CNGA1, BMPR2, PSMD2, DDX3X, RTCB, PGK1, FGR, SLC19A1, OR51B5, MMP15, SI, SLC46A1, SEMA6A, CYB5R1,
EXOG, ITPRIPL1, DRD1, MSH6, NRBP1, ALG11, CYP4Z1, GRIK4, RYR1, DDX41, NIPSNAP1, UBAC1, GRHL2, GPC5, KCNA3, SEL1L, ARF1, SULF1, CDAN1, RXFP1, OR5M1, FLT1, WASHC2A, LRP2, SC5D,
CERK, MAG, SLC5A7, CBX3, CSF1R, PLCD1, OR4Q3, PHLDB2, HCN3, CDHR4, MRPS16, NDUFC1, CDV3, ROR1, FDFT1, PCDHGA5, SEC13, GABRB2, USP21, ADAM11, SFN, CLDN6, EFTUD2, ELAVL1, CD86,
GJA1, DHRS7, OR1D5, FGFR1, GFRAL, SLC12A5, GALR2, CYSLTR2, KLF9, KLRC2, DNAJB9, IZUMO3, GOLPH3L, FILIP1L, SLCO6A1, TCHP, GRK1, GPAT4, BUB1, DNAJB12, OR10A6, SLC36A3, SCO1, ACKR2, STK32A,
SGPL1, CNOT12, PPIF, KIR3DL2, SLC16A7, PEX3, CCDC124, TACR2, PIP5K1A, PCYT2, CYP2D6, DRP2, OR56B1, MRPL34, OR6K3, OR10Q1, RPS13, ANKFY1, RGP1, MMD, VMA21, MME, ACAA2, STOML3, SPTLC2,
ICAM5, ACTR3, OR6K2, CA14, GOPC, MCC, STT3A, OR51V1, MOB4, TCTN1, ADGRD2, LPIN3, CNST, OR10X1, CHRNB3, TJP1, KHDRBS1, GCNT1, OXGR1, NECTIN1, WFS1, OR51T1, STC1, SDHA, CRAT,
NALCN, OR52E8, ZNF106, GPBP1, APOOL, DECR2, ACTL6A, PMPCA, OPRD1, AKT2, SCYL2, HSPB1, ITGAL, FPR1, ATP6V1B1, MSLN, PAPPA, NDUFB5, TBXA2R, TAS2R10, RCCD1, CLNS1A, STK11IP, HAS3, CD72,
PNKP, GPR148, PARD3B, TSGA10, FADD, CHL1, MYOT, CXCR1, ALOX15B, CALY, OR52N1, CMTM6, EFEMP2, GUF1, OLFM4, DHDDS, GUCA1B, CHD4, NOTCH4, TSPAN15, FZD5, ART1, CDHR1, TBC1D4, SLN,
GAA, CDH12, POMP, APPL1, SLC1A6, STARD3NL, ASAH2, LINGO1, MICAL3, MBTPS2, PHKA1, OR4N5, HCN1, CD59, SLC32A1, ATP6V0A2, POMGNT2, SUN1, CHPF, GSTP1, PTGES2, PKD2L1, KIR2DS1, RNF144B, NELFCD,
CERS2, OR5I1, ILF2, ADGRV1, SCEL, TIMM9, GALNT7, GML, OR6Y1, ABCB8, CTSG, TRPV6, REEP1, FCRL4, OR9Q1, GGT5, PRKG2, DPM2, SERINC3, SLC9A5, PSEN2, SLC35B3, ZFYVE26, NEDD1, SYT8,
ABCG8, RHOT2, RAB39A, BYSL, MUL1, ADRB3, ARHGEF28, ATCAY, SDHB, VKORC1L1, B4GALT6, PJA2, SLC10A1, ATP8A2, PON2, GRM4, EFHD1, DHRS4, FXYD4, PDE6G, PHLDA2, CLDN7, KCNG4, LPCAT3, GPSM1,
EFNB1, FARSB, LY96, RGS7BP, CDH9, FXR1, PACSIN2, SLC49A4, SYK, FBXO2, HJV, GGT1, MARCHF8, PCLO, SLC35A4, NAA15, IFITM2, MMP23B, ALAS2, CSPG4, GORASP2, BLTP1, TMEM100, ABCA2, FAIM2,
SKAP2, CPLX3, BIRC6, SRP72, VNN2, CLDN11, DDX51, MAP4K2, SGMS1, CNNM1, FPR3, SQLE, SQOR, SYT14, SPPL2C, COX10, OR52N4, CD200, CD24, PLA2G5, SLC12A4, OFD1, KCNN3, ADGRE3, GPAT3,
TCAF2, SMURF2, GNG7, IL31RA, SLC5A8, GBA2, SERBP1, PCDHGA4, ATG16L2, ACER3, ZP1, TRIP11, TNFRSF25, LCLAT1, EIF5A, OR6C76, CYP21A2, PSMC1, KDELR3, B2M, DRD4, CARD14, SPART, DNAJC11, SEC22A,
ZDHHC13, SLC7A8, HNRNPLL, ACACB, FAS, PRLHR, AP1M2, GPC6, IZUMO1R, NUP155, HSD3B2, ATP6V0E1, LIMS1, SNX19, PRRC2A, P4HA1, APLP2, WTAP, LRP10, MT-CO2, B4GALT5, IL32, PIK3IP1, ZHX2, OR5A2,
MCU, RPL8, APOL2, NDUFB11, OASL, KCNJ14, NOX4, EVPL, LY6H, ADI1, PIGC, GORASP1, SPRY2, RAB13, DNAJB6, PRPF38A, SLC9A4, CEP290, CD9, LAMC3, TNKS2, UBE2B, SUCLG1, HTR1B, PALM,
CSNK1A1, FKBP14, MRTO4, MICU1, OR6N1, RASD1, STK10, OR2G3, SLC50A1, ABCD4, INVS, HSD17B12, TRPV3, OR2M4, RHEB, RAB11FIP5, STK26, OSBPL6, SLC61A1, ABCE1, PRKAR2B, KCNK17, PAWR, TRPC4, COG3,
PNPLA6, MAS1L, ULBP3, TRIM4, ENTPD4, PHKB, CSF2RA, KCNG2, CDK5, LAMP1, HGS, CYP17A1, OGFOD3, SIT1, LONP1, DBN1, OR10H1, LRP5, NRROS, MUC1, CLDN9, PRKDC, NPBWR2, RSL1D1, RAB42,
TREM2, OR51I2, IFI30, SLC7A2, CRB2, BNC2, P2RX3, WNT6, OR2L5, COX5B, KISS1R, CHMP2B, ATP8B1, SMCP, GET1, RPTN, PLIN3, RPL12, MRPS17, NVL, BRAP, CLSTN3, NOSIP, ORMDL1, RAPGEFL1,
TYROBP, SUN2, ATP8B2, FREM2, GRK5, CD247, PLLP, MESD, SLC45A2, LRP6, PLB1, GYPA, DGAT1, SEPTIN7, SEMA6D, JPT2, MTX3, PSMA4, MDGA1, NCAPH, RAB34, DSC1, UQCR10, UGT2B7, TELO2,
HM13, CPLX4, SNX18, MOG, SLC17A5, FKBP1B, MYO16, RAB40AL, TNR, KLRG1, NCR3LG1, ATAD3B, OR4X1, AEN, UQCRFS1, OR1N2, FKBPL, MCTS1, GJB2, SLC30A6, OR4K13, GRB10, PPP1R14C, API5, PAG1,
DMPK, GFRA1, GEMIN4, SDC2, ERAL1, SLC30A1, MGAM, ERVFRD-1, COMT, FAT2, CTNS, CHST8, RANGAP1, SLC25A11, COQ10A, ITGA10, G3BP1, CHST2, MAP7, MVP, OR2L13, DLGAP4, FOLR1, DES, CRB1,
MICALL1, CLDN18, OR4S2, SYT7, SLC22A2, AP1G1, ROR2, TIMM8A, NFE2L1, CNTN3, ANO7, PRKCQ, MICALL2, OMG, NECTIN2, HS6ST2, RPL13A, MRPL15, SELENOS, HSP90AA1, OR2A12, MSMO1, KLK6, TRAF7, DGKK,
LDLR, RNF213, SPACA1, SNX13, GPBAR1, USH1G, CYP3A7, GALNT6, UBA1, SLC35C1, ZDHHC9, DDX56, SCN1A, PROM1, PLEKHF2, F7, CCR6, SLC17A1, NUMB, ERCC6L, CATSPER2, SLC1A7, PDE6B, TMED6, P2RY11,
NDRG4, CALN1, AHNAK2, ABCG4, IDE, GTF2I, PIANP, ATP1A2, SLC2A12, SLC7A3, SLC4A4, CDKAL1, OR2J2, MAP4K1, PIP4K2A, KIF18A, CDC50A, CHMP2A, SHMT2, HRNR, CCDC88B, PCDHGA11, OR10A4, RGS10, ARRB2,
SLCO1B1, SHROOM2, ADCY6, TREX1, ITPR3, CSK, PLA2G4E, PKMYT1, PNPLA3, SEMA4F, ANXA2, ZC3H12A, TXLNG, DTX2, LBR, TREML1, XPO1, PPP2R1B, SYNM, OR4D2, OR5A1, OR4A16, SNAP25, TEKT3, RAB6A,
ARRDC4, KDELR2, NUP133, ATP6V1F, ATP5F1D, RAB9B, SNX6, GPLD1, ATL3, MRPL54, DLC1, RPS14, CD47, B3GALT5, TAOK3, TMEM219, P3H1, ESYT2, PSMC4, CUBN, SEMA3G, ITGAV, CREB3L3, UQCC3, NDUFS2,
OR51G2, DNAJC14, MAPK8IP3, OGDH, EFNB2, OR11G2, NRSN2, KCNK16, OR9G1, DOCK8, HTR4, NDUFA3, SPA17, GRIA2, XXYLT1, OR4A15, AKAP5, CLCN6, AIMP1, DDX17, IRAK2, ADAR, PTPRE, ANO6, OR2T2,
MCHR2, SYVN1, PCNT, STT3B, PIK3R6, OR1A2, MMP16, ST8SIA5, PAFAH1B3, ADGRF4, PDGFA, B3GNT9, MPDZ, SYT17, KSR2, RGS11, SEMA3C, OR5B17, NMUR2, OR2M7, KRT6A, YRDC, GBP1, GUCA1A, CHST15,
AFAP1L2, KDR, SLC71A2, OR2B3, CNOT2, CACNA1A, SLC12A3, DLG5, PREX2, TMEM192, GRB2, LGSN, CYP2R1, ATP6V1H, SERPINA12, ERAP1, RASGRP2, ALOX12, KRAS, SLU7, EIF3K, MRPS34, POLR3A, ABR, PTPRJ,
NDUFA5, MANEA, ESD, STX16, INTS1, SLC16A1, SPRN, CD1B, AP3B1, PMEPA1, BRI3BP, MARVELD1, MYO7B, FADS1, ZNRF2, LOC101060376, BCAM, OR52K1, GIMAP5, PCDHGA12, CHPF2, CLU, FLOT1, ATP1A3, CRHR2,
DNAJC19, UQCRC2, ENTPD1, CYP8B1, BST2, ANTXR2, GNG10, FAAH, VDAC3, PRSS8, STAB2, NDUFB3, STK11, SEMA6B, TAS2R7, CNN2, B4GALT3, TRAK2, UBB, ACSL3, ATP4B, PRKCE, ADGRG2, RNF152, GAL3ST1,
TAOK2, VSTM4, YIPF4, GNAQ, KRT9, GPR162, TMBIM1, PGR, LRRC4C, TMEM35A, CCND3, COQ8B, ELOVL1, FLVCR1, EVL, MANEAL, AP5S1, PARP4, GYPE, GRM1, F2RL3, DSG4, SEC31A, PTGER3, DYNLL1,
ACAP1, LY6D, DPM3, DDR1, SLC6A5, RGS2, UFL1, PDCD10, NRM, DIO1, PIGY, CAPRIN1, RAPGEF6, GNG3, OR8U9, TAS2R30, SYNE3, ENPP6, HFE, PPP1R9B, SMIM9, HTR3A, GPD1L, CIP2A, PTGS2,
CYP26A1, GHRHR, WHAMM, KRT8, ARRDC1, SEC22C, PI4KB, IFNAR1, PIGO, ITGAM, ALDH3A2, CHST13, PCDH12, SYT11, AGPAT2, RAB37, COG4, ATP6V0A1, TYR, CTSS, NAPB, ATP9B, MRPL40, CRK, PEX12,
ATP5MC3, MUC21, ACADVL, MLNR, THSD7A, KCNIP4, B3GNT4, COQ2, OR2V1, AKAP12, HPS6, GRIN2D, HNRNPA1, OR1I1, NAIP, NUP205, OR2J3, STXBP3, MPIG6B, SYT13, SLC13A5, BEST3, NMBR, CD81, HTR1D,
OXTR, SLC25A2, OR10AD1, PLEKHB2, NOMO1, CANX, NDUFB9, HSCB, LAMC2, MCF2, OR2Y1, MOGAT2, MGMT, FMO2, FUT4, STX1B, CD1D, UAP1, C1GALT1, GPR4, WNT3A, HHAT, SLC12A1, LHCGR, RAB18,
ST6GALNAC5, MRPS30, TNFSF13B, UPK2, RGS8, CLASP2, KATNA1, PLPP3, OR52E6, YME1L1, ENTPD8, NOTCH1, CCRL2, ETFDH, SAMM50, HDAC3, SCYL1, PRKACA, SEC16A, DSCAML1, RPL21, SYTL4, MIA3, KCND2, AKAP8,
RASL10B, SLC47A1, CDH13, PEX13, B3GALNT1, LGALS3, SORCS2, VOPP1, SLC26A5, GALNT17, CADPS2, B3GALNT2, CYCS, GRPEL2, BLVRB, SLC43A2, POMK, SLC27A5, SLC35G2, RRAGA, BID, HCAR1, PLSCR2, UGT1A10, PRKAR1B,
CAMK2G, UGT1A1, SLC30A10, CEP70, STEAP2, SH2B2, ESAM, COL26A1, OST4, SVIL, B3GNT3, BFSP2, CNP, MAP1LC3B2, NAPA, HADHA, PCDHGA9, PRKCB, JPH3, GP1BA, PARVB, JPH2, DNAJA1, SLC35A5, PIK3CD,
MRPS21, AMER2, SKAP1, OR10A3, PIGA, GOSR1, LTC4S, PDE2A, NECTIN4, SLC39A7, OGA, EDC4, FFAR1, SLC6A19, PFN1, GALNT11, COX6C, VAMP3, PTGER4, SLC29A4, TTYH3, MYO10, REEP6, CHIC1, WDR44,
IFNGR2, MED17, GRK2, OR10G9, OR9Q2, CSF1, AXIN2, SNTG2, DRAM2, WDR3, L1CAM, CASK, FCGR1A, FOS, BOC, FKBP1A, CERCAM, PRKAA1, UGT2B4, FKBP10, TIMM8B, NUP50, ADCY4, SOD2, SLC25A44,
LRAT, PRKCG, ZDHHC20, FZD1, F9, SLC6A7, SERP1, FKBP9, SLC2A8, SLC16A2, SPRR2B, SH3TC2, NTRK1, NUP153, OR5D16, TRPM7, ZG16, LAMP5, PNPLA7, SLC25A17, NOMO2, CERS1, GNAS, DGAT2L6, MED6,
AP3S2, IL17RD, BTN3A3, MAP1LC3B, SCN4A, SLC19A2, PIK3R1, PLEKHA5, SLC9A8, BAIAP2L2, SLC6A4, PAFAH1B2, DYNC1LI2, TNFRSF21, ARFGAP2, CD300LF, B4GALNT1, CKMT2, BMF, KRT1, SEMA3E, RMC1, UBR4, GPR183, NCOR1,
NFX1, OR13C9, PSMD1, NFASC, RPL11, PIGR, MFN2, DDX20, PLSCR4, NAA60, SLC52A3, COP1, DGKI, SLC67A1, PRSS21, FTL, RRBP1, MYO9B, OR51S1, CSMD2, OR9K2, SPTAN1, MOSPD2, RASSF9, LAT,
RPTOR, IGHMBP2, PILRA, CACNA1I, PGRMC2, S100A14, DPY19L4, GABARAPL2, UQCC1, RFTN2, TESPA1, YKT6, ZDHHC17, POR, OR4B1, TIGIT, YIPF7, ALOX15, PLXNB3, AOC1, CD300LG, KCNK13, GPR157, MTDH, MUC20,
SPPL3, PNPLA2, KCNK9, PCDH20, OR6A2, KIT, DAB2IP, NLN, MFSD12, AVPR1A, IGFLR1, CNNM4, LAX1, NFE2L2, CYB5R2, THY1, MYH9, TNFSF14, OR4C46, SLC44A4, PRMT7, PPP1R3F, MBOAT7, PABPC1, ACKR3,
GRIP1, COX7B, TNS2, HBEGF, MLEC, FIBP, SLCO1A2, VTI1B, OR4F6, SLC33A2, STAMBP, LHFPL5, CCN5, CDC14B, SLC25A28, RPS2, IKBKE, DISP2, AQP7, OR14I1, HCCS, OR10J3, MAF1, TREML2, EIF2AK2,
RPL10, ATG5, GRAMD4, COG1, SEC23IP, SIGLEC6, OR5K4, KRT10, MKI67, FA2H, SERPINC1, AGTRAP, SLC26A9, C15orf62, SEC31B, OR5T2, SPTBN4, AMPH, AMFR, CHGA, PCDHGA8, HADH, TMEM126A, SEC62, CORO1B,
ALPP, CDC42EP3, HEATR1, BRAT1, OR52M1, CD99L2, SLC7A11, TMEM175, OR1S2, PGAP3, FNDC5, OR5H6, NDUFB10, FMNL1, OR13F1, KIR2DL1, SCOC, SUN5, CD79B, TIMM17A, P2RY2, CLDN2, KLHL41, ARL6, OR6C4,
LPAR4, NPY5R, SLC2A9, GNG11, CHST1, P2RY6, FZD8, CRTC1, GRIK2, NDUFS6, PEX16, SCAP, RAB27A, CDH2, NLGN4X, OR4C12, GRPR, P2RY1, SRD5A1, LOC102723859, NPTX1, OR51L1, LIPI, HERC1, FSHR,
RAB2A, APOLD1, ERP44, TGFBR2, OR13C8, PTP4A2, MIP, GPR65, ALG2, ABHD15, OR52K2, ACP2, KLRD1, KCNU1, MYH14, GIGYF2, PTGER2, SLC7A7, SLC6A20, LCTL, KCNA2, OR2V2, FFAR3, DNM2, ANKH,
TGOLN2, PRICKLE2, RHOQ, AOC3, PPIL2, SP3, HSD17B3, NCAM2, TMEM129, TYMS, OR51A4, TMED2, MRPS35, IKBKB, SHC2, HSD3B1, DSC3, CD302, SLC13A4, ARRB1, CORO1A, ITGB3, SNTA1, SMAGP, GAL3ST2,
DHFR2, KCNMB2, TOR1B, RPS9, ST6GALNAC3, TMEM14C, ADORA2B, TRPC6, IGSF8, ADTRP, VAMP4, GNAI3, RABEPK, KPNB1, EPHA4, CENPE, F12, SURF2, RPL4, KCNC2, CLCN1, PLCH2, COX6A1, MRPS18B, MED4,
EGFR, TM7SF3, CYFIP2, MFSD2A, CDK5R1, OR52A1, PLOD2, SPINT1, DNAJB14, AP1S3, SLC25A30, TNFRSF12A, ANKRD13B, KCNS2, KAZN, EDC3, ITGA1, KCNAB1, COXFA4, ERAP2, KMO, SDF2L1, AFDN, CCR4, GZMH,
RHOBTB1, PAM, INA, CD1C, CD14, ARHGAP27, S1PR3, SECTM1, PARL, TSG101, RPS27A, RAB8A, NRAS, CCR8, NMNAT2, GPR83, LUZP1, OR5K1, DDX24, GP6, PIK3CB, HSD17B1, XRN2, CACNG2, MADCAM1,
SRI, PTGES, PTOV1, CACNA1S, SPAM1, LCK, FAR1, PPP2R2B, OR6B1, CLDN5, PALLD, NTSR2, OR3A3, CORIN, STX11, GABRR1, MTOR, MRPS14, EPHB4, MDGA2, FAT3, SCIMP, RAB11FIP4, TBC1D30, SLC26A2,
ABCA4, OR6C6, FEZ1, ZNF224, HCST, EXOC7, MUCL1, CDH10, FZD9, SLC22A13, LCT, MGAT4B, ERVW-1, FGF10, NDUFAF4, EDAR, SLC25A34, OR7C2, VPS50, COL17A1, OR12D3, REEP4, KASH5, NCAPD3, SLC22A5,
FAM76B, DLG3, DUOXA1, CD82, MAP7D3, GNAO1, OR4F21, CNOT1, ALOX5AP, KLRC1, FIBCD1, LOC101060321, PLAUR, DGKA, TBC1D10A, TLR9, SYTL1, CLCC1, TRAP1, PCYT1B, MFSD8, OR8S1, LMBRD1, DAPK3, CAMKV,
TIMMDC1, GRAMD1B, GNAL, LRRC8A, ATP2A3, NHERF1, KRT2, PLCD3, OCIAD1, G6PC1, RHOJ, LIN7A, SLC22A12, TMEM176B, INPP5D, RBM15, OR2B11, ANO9, ABCB11, CABP7, LRRC1, SOAT1, PAFAH1B1, KCNJ10, ALDH3A1,
ERBB4, PEAK1, RNF133, CLECL1, AQP10, GNB1, ANO8, TRPC5, OR7D2, KIRREL3, SLC6A9, KCNJ4, GPRC5D, KLHL7, CDH6, ACER2, NEU4, TGFBRAP1, NDST4, PCBP1, TAS2R8, STAT3, ABHD17A, PTCD3, OR5M8,
GLMP, SLC33A1, RXYLT1, SYNE1, USE1, OR51A2, SIGMAR1, HTR1F, CERS5, FGFR4, ITGB6, ERLIN1, MUC17, EIF5, SLC39A5, MCM4, ARF4, VPS28, MCHR1, DPAGT1, FERMT3, ACAA1, UBIAD1, MRPL14, CDC42EP2,
SLC2A13, XYLT1, CASR, ADAM2, AGPAT3, OR8H2, HOMER2, VN1R4, ALDOA, FRMD6, SYT6, OR5AC2, PSD4, SLC39A1, MTG2, DOC2A, RPS15A, AGAP3, RAB24, CCDC47, TMEM231, SLAMF6, OR4X2, DCAKD, STS,
NDUFA1, SLCO1B3, ABCC1, OR2G2, OR2Z1, RAB11FIP3, CAST, PIP4K2C, MRPL28, WLS, DOLPP1, CATSPER3, SCTR, ARRDC2, GAD2, DSG1, SYT3, SCD5, SNAP47, DPM1, HACD3, TENM3, SDC4, CPAMD8, ARHGEF12,
GK2, EPB41, ST6GALNAC4, FUT3, UQCRQ, BOK, OR5D13, KCNK7, C6orf89, MPC1L, DUOXA2, SNAPIN, INSIG2, RAPH1, B4GALT4, SYNGR2, ATP6V0A4, GSK3B, DPEP1, CCND1, SLC25A5, GAPT, RPS16, PIGZ, RAB35,
UNC13D, HTR2A, RGMB, OR4S1, INO80B, CISD2, COX7C, PLXNA1, AIFM2, RHOG, CCR1, PPP1CA, FZD7, CELSR1, MAGEE1, CACNA1B, FAT1, PRKACB, OR10C1, TAS2R60, SLC60A2, BNIP3, PRMT8, ACSBG2, DAPP1,
TTPAL, CLCN3, JAM3, SLC25A21, PTPN12, OR51I1, C3AR1, RPS23, PLEKHA2, CAMK2D, OR10T2, TRPC7, MRPS6, SLC16A4, PIGU, VN1R2, OR56B4, SPARC, CNEP1R1, LILRA1, JUP, TAS2R13, PSMC3, TAS2R14, GRM3,
OR4K1, PTH1R, CALU, MTFR1, SLC16A9, CYP1B1, DYNLL2, SLC34A3, RAB1B, DCHS2, CD40, OR51B6, NR3C2, GNL2, VN1R1, DTNA, SLC8A1, FHOD1, SELL, AP5B1, OR4F4, SLC9A7, PTGIS, SLC15A4, VIPR1,
TRPM6, USO1, WNT5B, TMEM25, NF1, CD83, DGKE, GOLIM4, RFT1, HSD17B8, MGAT5, CORO1C, NMT1, CA9, PCSK6, NDST2, GABBR1, VEGFA, ADGRL1, KIF1B, JPH4, SNX15, PIEZO1, CNOT9, SURF4,
WNT1, DOCK10, BROX, LPAR3, KSR1, RAB3GAP2, EPB41L5, SEC61B, MCAM, OPCML, SHH, ALOX5, SCAMP3, APMAP, ACKR4, NUCLEOLIN, RAB36, HRAS, OR52A5, SH3GL2, BAK1, PDK4, CCDC77, ENPP2, CD164,
MCM5, MTMR4, CEACAM7, ITGA4, NKD2, OSBPL5, KCNA4, SHISA3, RPL35A, SLC25A40, ZACN, PPIA, NFXL1, HDAC8, HMGCL, WASHC1, SLC25A48, CDC5L, ORMDL2, OR1J4, BCORL1, GNA11, ANKLE2, OR5D14, FFAR4,
ARFRP1, PARP14, SPACA3, LST1, OR5H14, NSDHL, LIPE, IL3RA, RALBP1, SLC26A3, EFNB3, MRPL47, PTPN2, ICAM1, COMMD1, ARPC2, TMF1, ENOX1, NUP188, SEMA4G, ACTR1B, TM9SF2, MRPL10, OR9A4, SLC22A1,
BMPR1B, OR2B2, CYP39A1, GPR61, FITM1, GPR139, SLC25A36, ECH1, CACNA1C, KCNK3, STXBP2, UNC93A, MCM7, DPP10, KCNN1
